GO term: transcription export complex 2
Species: Arabidopsis thaliana
Database: Gene Ontology annotations
Description: A protein complex that couples SAGA-dependent gene expression to mRNA export at the inner side of the nuclear pore complex (NPC). The TREX-2 complex is tethered to the inner side of the NPC via the nucleoporins Nup1 and Nup60; in S. cerevisiae it contains Sac3p, Thp1p, Sem1, Sus1p and Cdc31p.
Identifier: GO:0070390
Synonyms: Sac3-Thp1-Sus1-Sem1-Cdc31 complex; TREX-2 complex
Parent terms: is a nuclear protein-containing complex
Aspect: cellular component
Evidence codes: IBA biological aspect of ancestor; IEA electronic annotation

Genes annotated directly (4):
- SAC3B (SAC3/GANP/Nin1/mts3/eIF-3 p25 family): part of, IBA
- SAC3C (SAC3/GANP/Nin1/mts3/eIF-3 p25 family): part of, IBA
- EER5 (proteasome family protein): part of, IBA
- AT3G27100 (transcription/mRNA export factor): part of, IBA; IEA
